# extrinsic component of endoplasmic reticulum membrane

Organism: Arabidopsis thaliana
Source: Gene Ontology annotations
Aspect: cellular component
Evidence codes: TAS traceable author statement

The component of the endoplasmic reticulum membrane consisting of gene products and protein complexes that are loosely bound to one of its surfaces, but not integrated into the hydrophobic region.

Genes annotated directly (1):
- DFR (dihydroflavonol 4-reductase): located in, TAS PMID:10536025

Identifier: GO:0042406
Synonyms: extrinsic to ER membrane
Parent terms: is a extrinsic component of organelle membrane; part of endoplasmic reticulum membrane
